PMC8278092-JCMM-25-6925-s006.xls-Up DEGs-Supplementary Table S3 List Of Differential Express Genes DEGs Used In This Study
Homo sapiens, Enrichr library Rummagene signatures

Study: PMC8278092
Set type: gene sets mined from supplementary tables of open-access papers
Resource: https://rummagene.com/

Labelled up (1080):
AANAT, AASS, ABCA12, ABCG4, ABHD17C, ACE2, ACKR2, ACOD1, ACOT11, ACP3, ACP7, ACRV1, ADAM12, ADAM19, ADAM23, ADAMDEC1, ADAMTS4, ADAP2, ADCYAP1, ADGRE1, ADGRF1, ADGRG5, ADH7, ADM2, AEN,
AGAP2, AGER, AGMAT, AIF1, AIM2, AKR1B10, AKR1B15, ALDH1A3, ALG1, ALG1L2, ALOX12B, ALPL, AMER2, AMMECR1, AMPD3, ANGPTL4, ANKK1, ANKRD31, ANKRD34B, ANLN, AP1S3, APELA, APOBEC3B, APOBEC3D, APOBEC3F,
APOBEC3G, APOBEC3H, APOL1, APOL2, APOL6, AREG, ARG1, ARHGAP11A, ARL11, ARL14, ARL5B, ASF1B, ASPG, ASPHD1, ASPM, ATP10B, ATP12A, ATP6V0D2, ATP6V1C2, AUNIP, AURKA, AURKB, B3GNT3, B4GALNT2, BATF2,
BCL2A1, BCL2L14, BIK, BIRC3, BIRC5, BLM, BLNK, BMAL2, BMPER, BPIFB4, BRCA2, BRINP1, BRIP1, BSND, BUB1, BUB1B, C2CD4A, C9, CACNA2D3, CACNB4, CALCA, CALHM6, CAMK2N2, CAMP, CARD14,
CARD6, CASP4, CASP5, CATSPERB, CBX2, CCDC60, CCDC63, CCL1, CCL11, CCL13, CCL17, CCL18, CCL2, CCL20, CCL22, CCL3, CCL3L1, CCL3L3, CCL4, CCL4L1, CCL4L2, CCL7, CCL8, CCNA1, CCNA2,
CCNB1, CCNB2, CCNE1, CCNE2, CCR4, CCR5, CCR7, CD164L2, CD177, CD2, CD226, CD24, CD247, CD27, CD274, CD28, CD300E, CD300LF, CD36, CD38, CD3D, CD3E, CD3G, CD5, CD6,
CD7, CD80, CD83, CDC20, CDC25A, CDC25B, CDC25C, CDC45, CDC6, CDCA2, CDCA3, CDCA5, CDCA8, CDH26, CDH3, CDK1, CDK5R1, CDKN2A, CDKN3, CDX2, CEACAM1, CEACAM3, CEACAM4, CEACAM5, CEACAM6,
CEACAM7, CEMIP, CENPA, CENPE, CENPF, CENPI, CENPK, CENPN, CEP55, CES3, CFAP251, CFAP99, CFB, CGAS, CH25H, CHAC1, CHAC2, CHAT, CHRNA3, CHRNA5, CHRNA6, CHRNA9, CHRNB4, CHST1, CHST4,
CIP2A, CKAP2L, CKS2, CLCN1, CLDN17, CLDN24, CLDN34, CLEC2L, CLEC3A, CLEC4C, CLEC4D, CLEC4E, CLEC6A, CLEC7A, CLSPN, CMKLR2, CMPK2, CNFN, CNGB1, CNNM4, CNTNAP2, COL4A4, COL6A6, CPA5, CPA6,
CPLX3, CPNE7, CRABP2, CSF2, CSF3, CSF3R, CST7, CSTA, CTLA4, CTPS1, CTXN3, CXCL1, CXCL10, CXCL11, CXCL13, CXCL17, CXCL2, CXCL3, CXCL5, CXCL6, CXCL9, CXCR1, CXCR2, CXCR3, CXCR4,
CXCR5, CXCR6, CYP24A1, CYP26A1, CYP27B1, CYP2E1, CYP2S1, CYP4F11, CYP4F12, CYP4F2, CYP7B1, CYSRT1, DAZ1, DAZ2, DAZ3, DAZ4, DAZL, DDIAS, DDN, DDX60, DEFB4A, DEFB4B, DEPDC1, DEPDC1B, DHRS9,
DIAPH3, DKK4, DLGAP5, DLX2, DNA2, DNASE1L3, DPPA4, DSC2, DSG3, DTL, DTX3L, DUOXA1, DUSP9, DXO, DYNAP, E2F7, E2F8, EBI3, ECT2, EEF1AKMT4, EGR4, EHF, EIF4EBP1, ELAVL3, ELF3,
ELOVL7, EN2, ENKUR, ENTHD1, ENTPD7, EPGN, EPHA2, EPHA8, EPHB2, EPN3, EPOP, EPSTI1, ERC2, ERCC6L, EREG, ERFE, ERO1A, ESCO2, ETV3L, ETV4, EXO1, EZH2, F12, FABP12, FABP5,
FABP5P3, FAM110C, FAM169A, FAM3D, FAM43A, FASLG, FBN2, FBXO10, FBXO45, FBXW10, FBXW10B, FCGR1A, FCGR1BP, FCGR3A, FCGR3B, FCHSD1, FCMR, FCN1, FCN2, FCRL1, FCRL2, FCRL3, FCRL5, FER1L6, FERMT1,
FFAR2, FGFBP1, FIBCD1, FKBPL, FLVCR2, FNDC9, FOLH1, FOLH1B, FOSL1, FOXE1, FOXM1, FOXP3, FPR1, FREM3, FSD1, FUT1, FUT2, FUT2BP, FUT7, FZD5, GALNT6, GALR2, GBP1, GBP2, GBP3,
GBP4, GBP5, GBP7, GCH1, GCNT4, GCOM1, GDA, GDF6, GDPD3, GEN1, GGH, GINS1, GINS3, GINS4, GJA3, GJB2, GJB6, GLB1L3, GLT1D1, GNA15, GNG8, GNRHR, GPANK1, GPR15, GPR158,
GPR15LG, GPR171, GPR174, GPR18, GPR25, GPR31, GPR61, GPR65, GPR68, GPR84, GPRIN1, GPX2, GRHL3, GRM8, GSDMC, GTF2H4, GTSE1, GTSF1L, GZMA, GZMB, GZMH, H1-5, H2AC12, H2AC4, H2AC7,
H2AC8, H2BC13, H2BC5, H3C13, H3C14, H3C15, HABP2, HAL, HAPLN3, HAS3, HASPIN, HBEGF, HCAR2, HCAR3, HEATR3, HELLS, HELZ2, HEPHL1, HERC6, HJURP, HK2, HK3, HMGA2, HMMR, HNF1B,
HOMER1, HORMAD1, HOXB13, HOXD11, HOXD13, HP, HPCAL4, HPDL, HPR, HPSE, HRH2, HRH3, HRNR, HS3ST3A1, HS3ST3B1, HSD17B1, HSH2D, HTR3A, HTR3B, HTR7, HYAL4, ICOS, IDO1, IFI27, IFI27L1,
IFI27L2, IFI44, IFI44L, IFIH1, IFIT1, IFIT1B, IFIT3, IFNE, IFNG, IGLON5, IKBKE, IKZF3, IL10, IL12B, IL12RB1, IL12RB2, IL17A, IL17C, IL17F, IL18RAP, IL19, IL1B, IL20, IL21, IL21R,
IL22, IL23A, IL23R, IL24, IL2RA, IL36A, IL36B, IL36G, IL36RN, IL4I1, IL4R, IL6, IL7R, INA, IQCF1, IQGAP3, IRAK2, IRF1, IRF7, ISG15, ISG20, ITGAL, ITIH1, ITK, IZUMO1,
JAK3, JAKMIP1, KBTBD8, KCNG3, KCNH1, KCNJ15, KCNJ2, KCNJ6, KCNK10, KHDC1, KHDC1L, KIF11, KIF14, KIF15, KIF18A, KIF18B, KIF20A, KIF23, KIF24, KIF2C, KIF4A, KIF4B, KLF1, KLHDC7B, KLK10,
KLK12, KLK13, KLK6, KLK9, KLRB1, KLRC1, KLRC4, KLRD1, KMO, KNL1, KPNA2, KPNA7, KRT16, KRT24, KRT6A, KRT6B, KRT6C, KRT76, KYNU, LAG3, LAIR1, LAIR2, LAMP3, LBP, LCE3A,
LCE3B, LCE3C, LCE3D, LCE3E, LCK, LCN2, LDLR, LENG9, LGALS9, LGALS9B, LGALS9C, LILRA1, LILRA2, LILRA3, LILRA4, LILRA5, LILRA6, LILRB1, LILRB2, LILRB5, LIPG, LMAN1L, LMNB1, LRG1, LRP8,
LRRC20, LRRC55, LRRC74B, LRRC8B, LTB4R, LTF, LUZP2, LYN, LYPD1, MAD2L1, MAGEB6, MAGEB6B, MAP3K9, MCEMP1, MCIDAS, MCM10, MDFI, MEFV, MEIKIN, MELK, MESP2, MFHAS1, MFSD2B, MIP, MKI67,
MLKL, MMP1, MMP10, MMP12, MMP3, MMP9, MNDA, MPHOSPH6, MPZL2, MREG, MRGPRX2, MRGPRX3, MTCL1, MTFR2, MTNR1A, MTNR1B, MUC4, MX1, MX2, MXD1, MYBL2, MYCBPAP, MYH13, MYLK2, MYO1H,
MYZAP, NABP1, NAMPT, NCAPG, NCAPH, NDC80, NEIL3, NEK2, NETO2, NEU2, NFKBIZ, NIBAN3, NKG7, NKX2-8, NLRP2, NLRP7, NMI, NOCT, NOD2, NOS2, NOXO1, NPC1L1, NR4A3, NRAP, NT5C3A,
NTRK1, NUF2, NUP210, NUSAP1, NWD2, NYAP2, OAS1, OAS2, OAS3, OASL, OCM, OCM2, OGDHL, OLR1, OR1Q1, OR2AG1, OR2AG2, OR2W3, ORC1, ORC6, ORM1, ORM2, OSM, OTOP2, OTOP3,
OTUB2, P2RX5, P2RY10, PARP14, PARP9, PARPBP, PAX5, PAX9, PBK, PCLAF, PCP4L1, PCSK1, PCSK9, PDCD1, PDE10A, PDSS1, PDZK1IP1, PGBD5, PGLYRP2, PGLYRP4, PGM2, PHEX, PHLDA2, PI15, PIF1,
PITX1, PKMYT1, PLA2G2D, PLA2G2F, PLA2G3, PLA2G4D, PLA2G4E, PLAC8, PLAT, PLBD1, PLCXD2, PLEK, PLK1, PLSCR1, PMCH, PMCHL1, PMCHL2, PNMA5, PNMA6E, PNMA6F, PNOC, PNP, POC1A, POLE2, POLQ,
POLR2M, POLR3G, PPARD, PPARGC1B, PPBP, PPIF, PRDM1, PRDM12, PRDM13, PRKCQ, PROB1, PROK2, PROZ, PRR11, PRRT4, PRSS21, PRSS22, PRSS27, PRSS53, PSG1, PSG3, PSG4, PSG6, PSG7, PSG8,
PSG9, PSMA8, PTAFR, PTCRA, PTPN22, PTTG1, PTTG2, PTTG3P, PYHIN1, RAD51, RAD51AP1, RAD54L, RAET1E, RAET1G, RAET1L, RASGRP1, RDH16, RELL2, RELT, REN, RGS1, RGS20, RGSL1, RHCG, RIGI,
RIPOR3, RNASE2, RNASE3, RND1, RNF222, RNF223, RNF224, RNF225, RRM2, RSAD2, RTEL1, RTP4, RUFY4, S100A2, S100A7, S100A7A, S100A7P3, S100A8, S100A9, S1PR4, SAA1, SAA2, SAA4, SACK1A, SALL1,
SAMD15, SAMSN1, SASH3, SBK3, SBNO2, SCN2A, SDR9C7, SELE, SELL, SEMG1, SEMG2, SERPINA1, SERPINB1, SERPINB13, SERPINB3, SERPINB4, SERPINB9, SERPIND1, SGO1, SGO2, SH2D1A, SH2D2A, SH2D5, SH3GL3, SHCBP1,
SHD, SHOC1, SHROOM2, SIRPB1, SIRPG, SIT1, SKA1, SKA3, SKIC2, SLA2, SLAMF1, SLAMF6, SLAMF7, SLC12A3, SLC16A1, SLC16A10, SLC16A6, SLC16A9, SLC18A3, SLC22A13, SLC23A2, SLC26A4, SLC26A9, SLC28A3, SLC2A7,
SLC32A1, SLC38A8, SLC47A1, SLC47A2, SLC4A10, SLC4A8, SLC52A3, SLC5A1, SLC6A14, SLC6A15, SLC7A1, SLC7A11, SLC7A5, SLCO5A1, SLFN12, SLFN12L, SMCO1, SMCO2, SMIM35, SMOX, SMPD3, SNX10, SOCS3, SOST, SOX7,
SPAG5, SPC24, SPC25, SPIB, SPIC, SPIN4, SPINK6, SPOCK2, SPP1, SPRR1A, SPRR1B, SPRR2A, SPRR2B, SPRR2D, SPRR2E, SPRR2F, SPRR2G, SPRR3, SPTLC2, SRMS, SSTR3, ST6GALNAC1, STARD4, STAT1, STEAP1,
STEAP1B, STEAP4, STIL, STRIP2, STYK1, SULT1B1, SVOP, SYCE3, SYCN, SYNPR, SYT4, SYT5, TACC3, TACR3, TAP1, TAS2R40, TAS2R60, TBX20, TBX21, TCAF2, TCAF2C, TCL1A, TDO2, TECRL, TEDC2,
TEDDM1, TEX101, TEX15, TGFA, TGM1, TGM3, TGM6, TICRR, TIFAB, TIGAR, TIGIT, TIMD4, TK1, TLL2, TMC5, TMEM132D, TMEM151B, TMEM163, TMEM165, TMEM171, TMEM229A, TMEM45B, TMEM86A, TMEM92, TMPRSS11A,
TMPRSS11D, TMPRSS4, TNFRSF21, TNFRSF4, TNFRSF9, TNFSF15, TNFSF18, TNIP3, TOP2A, TPBG, TPX2, TREM1, TREM2, TREML1, TREML2, TREML4, TREX2, TRIM14, TRIM58, TRIM72, TRIML2, TRIP13, TROAP, TRPA1, TRPM6,
TRPV3, TSACC, TSPAN10, TTC24, TTC39A, TTK, TUBB3, TXNDC2, TYMP, TYMS, UBA6, UBASH3A, UBE2C, UBE2T, UGCG, UGT1A10, UGT1A7, UGT1A8, UGT1A9, UHRF1, ULBP1, ULBP2, ULBP3, UNC5A, UNC93A,
UPP1, USP17L1, USP17L10, USP17L11, USP17L12, USP17L13, USP17L15, USP17L17, USP17L18, USP17L19, USP17L2, USP17L20, USP17L21, USP17L22, USP17L24, USP17L25, USP17L26, USP17L27, USP17L28, USP17L29, USP17L3, USP17L30, USP17L4, USP17L5, USP17L6P,
USP17L7, USP17L8, USP18, USP41P, UTS2, VNN1, VSNL1, WDR4, WFDC12, WNT5A, XAF1, XCL1, XCL2, XDH, XIRP1, XRCC2, ZAN, ZBP1, ZBTB32, ZC3H12A, ZDHHC21, ZFP92, ZIC1, ZIC2, ZIC4,
ZIC5, ZNF831, ZNF878, ZWINT, ZYG11A
